Organism: Mus musculus
Source: Alliance of Genome Resources curated wild-type expression
Aspect: anatomical structure

Genes expressed here (3):
- Prph (peripherin): (TS28, immunohistochemistry) PMID:30885509
- Calca (calcitonin/calcitonin-related polypeptide, alpha): (TS28, immunohistochemistry) PMID:25968320
- Slc18a3 (solute carrier family 18 (vesicular monoamine), member 3): (TS23, immunohistochemistry) PMID:25968320

Structure: nerve of bladder fundus
Identifier: EMAPA:36393
Parent terms: part of nerve of bladder; part of bladder fundus
